Organism: Gallus gallus
Source: Gene Ontology annotations
Aspect: biological process
Evidence codes: IBA biological aspect of ancestor; IEA electronic annotation

Genes annotated directly (3):
- URM1 (ubiquitin related modifier 1): involved in, IBA; IEA
- CTU2 (cytosolic thiouridylase subunit 2): involved in, IEA
- MOCS3 (molybdenum cofactor synthesis 3): involved in, IBA

GO term: protein urmylation
Covalent attachment of the ubiquitin-like protein URM1 to another protein.
Identifier: GO:0032447
Parent terms: is a protein modification by small protein conjugation
